Organism: Homo sapiens
Source: Harmonizome dataset GAD Gene-Disease Associations
Set type: disease
Association: gene-disease associations curated from genetic association studies
Measurement: genetic association by data aggregation from genome-wide association and other genetic association studies

Genes (9):
- BANK1 (B cell scaffold protein with ankyrin repeats 1)
- CTLA4 (cytotoxic T-lymphocyte associated protein 4)
- ERBB3 (erb-b2 receptor tyrosine kinase 3)
- ICA1 (islet cell autoantigen 1)
- IRF5 (interferon regulatory factor 5)
- PTPN22 (protein tyrosine phosphatase non-receptor type 22)
- TNFSF4 (TNF superfamily member 4)
- UBE2L3 (ubiquitin conjugating enzyme E2 L3)
- XKR6 (XK related 6)

Set: autoimmune diseases; lupus erythematosus, systemic; systemic lupus erythematosus
disease cluster belonging to disease group immune (Genetic Association Database)
